Organism: Arabidopsis thaliana
Source: Plant Cistrome DAP-seq (O'Malley et al. 2016) (part 2 of 2)
Assay: DAP-seq on PCR-amplified, unmethylated leaf genomic DNA
Peaks: 12290
Target rule: peak summit from 1,000 bp upstream to 200 bp downstream of the gene start

Genes with a peak near their start, continued:
AT4G16850, AT4G17085, AT4G17486, AT4G17565, AT4G17660, AT4G17670, AT4G17720, AT4G17765, AT4G17810, AT4G17860, AT4G17960, AT4G17990, AT4G17998, AT4G18000, AT4G18030, AT4G18425, AT4G18465, AT4G18520, AT4G18580, AT4G18593, AT4G18596, AT4G18630, AT4G18815, AT4G18820, AT4G18850,
AT4G18870, AT4G18940, AT4G19060, AT4G19160, AT4G19180, AT4G19191, AT4G19200, AT4G19400, AT4G19460, AT4G19590, AT4G19645, AT4G19650, AT4G19740, AT4G19830, AT4G19970, AT4G20040, AT4G20095, AT4G20150, AT4G20160, AT4G20300, AT4G20430, AT4G20760, AT4G21065, AT4G21240, AT4G21520,
AT4G21865, AT4G21910, AT4G22212, AT4G22214, AT4G22233, AT4G22285, AT4G22560, AT4G22730, AT4G22900, AT4G22960, AT4G22980, AT4G23040, AT4G23050, AT4G23370, AT4G23380, AT4G23432, AT4G23530, AT4G23950, AT4G24060, AT4G24110, AT4G24300, AT4G24310, AT4G24420, AT4G24430, AT4G24710,
AT4G24970, AT4G25160, AT4G25260, AT4G25433, AT4G25835, AT4G25980, AT4G26130, AT4G26375, AT4G26380, AT4G26390, AT4G26470, AT4G26483, AT4G26488, AT4G26490, AT4G26620, AT4G26675, AT4G26790, AT4G26910, AT4G26950, AT4G27435, AT4G27560, AT4G27585, AT4G27590, AT4G27885, AT4G27890,
AT4G27980, AT4G28100, AT4G28290, AT4G28330, AT4G28380, AT4G28740, AT4G28780, AT4G28800, AT4G29020, AT4G29033, AT4G29035, AT4G29110, AT4G29420, AT4G29450, AT4G29490, AT4G29560, AT4G29570, AT4G29580, AT4G29620, AT4G29650, AT4G29780, AT4G29960, AT4G30250, AT4G30330, AT4G30350,
AT4G30500, AT4G30770, AT4G30790, AT4G30940, AT4G31000, AT4G31010, AT4G31020, AT4G31030, AT4G31100, AT4G31110, AT4G31240, AT4G31248, AT4G31250, AT4G31265, AT4G31280, AT4G31360, AT4G31460, AT4G31620, AT4G31660, AT4G31740, AT4G31760, AT4G32000, AT4G32140, AT4G32330, AT4G32360,
AT4G32470, AT4G32600, AT4G32785, AT4G32820, AT4G32990, AT4G33110, AT4G33130, AT4G33140, AT4G33160, AT4G33170, AT4G33280, AT4G33290, AT4G33400, AT4G33440, AT4G33565, AT4G33700, AT4G33820, AT4G33890, AT4G33980, AT4G34272, AT4G34400, AT4G34540, AT4G34555, AT4G34588, AT4G34881,
AT4G35070, AT4G35110, AT4G35263, AT4G35360, AT4G35370, AT4G35380, AT4G35540, AT4G35660, AT4G35720, AT4G35750, AT4G35820, AT4G35987, AT4G36080, AT4G36140, AT4G36170, AT4G36390, AT4G36470, AT4G36520, AT4G36590, AT4G36635, AT4G36680, AT4G36840, AT4G36860, AT4G36970, AT4G37080,
AT4G37100, AT4G37180, AT4G37250, AT4G37280, AT4G37445, AT4G37510, AT4G37530, AT4G37550, AT4G37660, AT4G37700, AT4G37860, AT4G38050, AT4G38215, AT4G38250, AT4G38340, AT4G38350, AT4G38480, AT4G38660, AT4G38670, AT4G38730, AT4G38780, AT4G38781, AT4G38790, AT4G38810, AT4G38980,
AT4G39040, AT4G39170, AT4G39230, AT4G39360, AT4G39380, AT4G39580, AT4G39680, AT4G39700, AT4G39720, AT4G39753, AT4G39790, AT4G39795, AT4G39840, AT4G39985, AT5G01020, AT5G01030, AT5G01050, AT5G01090, AT5G01110, AT5G01140, AT5G01170, AT5G01200, AT5G01250, AT5G01430, AT5G01440,
AT5G01720, AT5G01980, AT5G02330, AT5G02435, AT5G02440, AT5G02580, AT5G02930, AT5G03310, AT5G03345, AT5G03440, AT5G03445, AT5G03480, AT5G03490, AT5G03640, AT5G03660, AT5G03870, AT5G04120, AT5G04238, AT5G04267, AT5G04310, AT5G04380, AT5G04550, AT5G04680, AT5G04710, AT5G04780,
AT5G04885, AT5G04980, AT5G05010, AT5G05110, AT5G05210, AT5G05300, AT5G05310, AT5G05710, AT5G05790, AT5G05795, AT5G05820, AT5G05830, AT5G05960, AT5G05985, AT5G06043, AT5G06060, AT5G06120, AT5G06130, AT5G06370, AT5G06380, AT5G06570, AT5G06610, AT5G06670, AT5G06700, AT5G06810,
AT5G07040, AT5G07152, AT5G07260, AT5G07322, AT5G07330, AT5G07360, AT5G07580, AT5G07710, AT5G07790, AT5G07810, AT5G07820, AT5G07940, AT5G07980, AT5G08090, AT5G08350, AT5G08480, AT5G08520, AT5G08650, AT5G08660, AT5G09300, AT5G09345, AT5G09445, AT5G09460, AT5G09461, AT5G09462,
AT5G09463, AT5G09720, AT5G09800, AT5G09940, AT5G10040, AT5G10060, AT5G10150, AT5G10235, AT5G10278, AT5G10290, AT5G10570, AT5G10680, AT5G10700, AT5G10750, AT5G10820, AT5G10830, AT5G10890, AT5G10946, AT5G10970, AT5G10990, AT5G11130, AT5G11140, AT5G11330, AT5G11360, AT5G11370,
AT5G11410, AT5G11470, AT5G11475, AT5G11500, AT5G11910, AT5G11990, AT5G12150, AT5G12190, AT5G12236, AT5G12420, AT5G12900, AT5G12910, AT5G12970, AT5G13090, AT5G13370, AT5G13410, AT5G13760, AT5G13770, AT5G13880, AT5G13917, AT5G14210, AT5G14370, AT5G14495, AT5G14580, AT5G14590,
AT5G14920, AT5G14940, AT5G15000, AT5G15254, AT5G15260, AT5G15265, AT5G15560, AT5G15640, AT5G15660, AT5G15670, AT5G15802, AT5G15805, AT5G15810, AT5G15845, AT5G16010, AT5G16030, AT5G16360, AT5G16450, AT5G16500, AT5G16610, AT5G16680, AT5G16700, AT5G16720, AT5G17233, AT5G17270,
AT5G17440, AT5G17590, AT5G17670, AT5G17700, AT5G17760, AT5G17780, AT5G17840, AT5G17847, AT5G17850, AT5G17960, AT5G17980, AT5G18130, AT5G18160, AT5G18260, AT5G18310, AT5G18403, AT5G18420, AT5G18500, AT5G18600, AT5G18950, AT5G18980, AT5G18990, AT5G19060, AT5G19257, AT5G19700,
AT5G19830, AT5G19950, AT5G19960, AT5G20120, AT5G20180, AT5G20447, AT5G20600, AT5G20610, AT5G20700, AT5G20810, AT5G20860, AT5G20940, AT5G21030, AT5G21090, AT5G22090, AT5G22210, AT5G22430, AT5G22540, AT5G22550, AT5G22680, AT5G22690, AT5G22730, AT5G22780, AT5G22860, AT5G23170,
AT5G23240, AT5G23360, AT5G23370, AT5G23390, AT5G23405, AT5G23430, AT5G23460, AT5G23680, AT5G23690, AT5G23760, AT5G24010, AT5G24155, AT5G24180, AT5G24230, AT5G24390, AT5G24600, AT5G24620, AT5G24680, AT5G24690, AT5G24710, AT5G24870, AT5G25050, AT5G25240, AT5G25280, AT5G25360,
AT5G25410, AT5G25475, AT5G25770, AT5G25840, AT5G26060, AT5G26070, AT5G26080, AT5G26100, AT5G26190, AT5G26200, AT5G26220, AT5G26300, AT5G26330, AT5G26617, AT5G26620, AT5G26630, AT5G26710, AT5G26730, AT5G26740, AT5G26800, AT5G26848, AT5G26850, AT5G28052, AT5G28237, AT5G28491,
AT5G28690, AT5G29231, AT5G29613, AT5G35450, AT5G35525, AT5G35526, AT5G35540, AT5G35580, AT5G35610, AT5G35945, AT5G36001, AT5G36190, AT5G36930, AT5G37000, AT5G37160, AT5G37310, AT5G37460, AT5G37474, AT5G37560, AT5G37730, AT5G37960, AT5G38010, AT5G38170, AT5G38210, AT5G38240,
AT5G38270, AT5G38344, AT5G38760, AT5G38790, AT5G39010, AT5G39020, AT5G39230, AT5G39250, AT5G39380, AT5G39410, AT5G39670, AT5G39870, AT5G39880, AT5G40090, AT5G40100, AT5G40150, AT5G40155, AT5G40470, AT5G40540, AT5G40720, AT5G40960, AT5G40970, AT5G40980, AT5G41050, AT5G41060,
AT5G41100, AT5G41250, AT5G41310, AT5G41380, AT5G41390, AT5G41470, AT5G41490, AT5G41550, AT5G41620, AT5G41685, AT5G41740, AT5G41800, AT5G41908, AT5G41970, AT5G42092, AT5G42330, AT5G42360, AT5G42430, AT5G42500, AT5G42570, AT5G42720, AT5G42930, AT5G43180, AT5G43190, AT5G43230,
AT5G43680, AT5G43745, AT5G43755, AT5G43830, AT5G44060, AT5G44080, AT5G44306, AT5G44565, AT5G44578, AT5G44705, AT5G44720, AT5G44910, AT5G45000, AT5G45020, AT5G45120, AT5G45170, AT5G45180, AT5G45310, AT5G45540, AT5G45720, AT5G45760, AT5G45973, AT5G46010, AT5G46070, AT5G46150,
AT5G46300, AT5G46310, AT5G46500, AT5G46710, AT5G46810, AT5G46850, AT5G46874, AT5G46920, AT5G47060, AT5G47170, AT5G47440, AT5G47540, AT5G47730, AT5G47740, AT5G47790, AT5G47800, AT5G47920, AT5G47980, AT5G48060, AT5G48175, AT5G48385, AT5G48500, AT5G48570, AT5G48640, AT5G48650,
AT5G48657, AT5G48660, AT5G48680, AT5G48750, AT5G48800, AT5G49000, AT5G49040, AT5G49050, AT5G49130, AT5G49170, AT5G49280, AT5G49320, AT5G49334, AT5G49350, AT5G49380, AT5G49410, AT5G49500, AT5G49610, AT5G49700, AT5G50010, AT5G50011, AT5G50012, AT5G50150, AT5G50423, AT5G50860,
AT5G50915, AT5G51110, AT5G51270, AT5G51470, AT5G51570, AT5G51620, AT5G51840, AT5G51880, AT5G51920, AT5G52010, AT5G52070, AT5G52130, AT5G52280, AT5G52430, AT5G52882, AT5G52975, AT5G53020, AT5G53080, AT5G53240, AT5G53451, AT5G53486, AT5G53570, AT5G53592, AT5G53680, AT5G53690,
AT5G53730, AT5G53740, AT5G53790, AT5G53840, AT5G53930, AT5G53990, AT5G54067, AT5G54148, AT5G54210, AT5G54460, AT5G54480, AT5G54580, AT5G54950, AT5G54980, AT5G55055, AT5G55060, AT5G55507, AT5G55750, AT5G55830, AT5G55950, AT5G55980, AT5G56040, AT5G56050, AT5G56060, AT5G56100,
AT5G56369, AT5G56530, AT5G56590, AT5G56690, AT5G56790, AT5G56810, AT5G56880, AT5G56890, AT5G57060, AT5G57130, AT5G57270, AT5G57330, AT5G57480, AT5G57640, AT5G57710, AT5G57790, AT5G57820, AT5G57840, AT5G57910, AT5G58000, AT5G58110, AT5G58120, AT5G58410, AT5G58610, AT5G58640,
AT5G58784, AT5G58787, AT5G58950, AT5G59055, AT5G59105, AT5G59140, AT5G59360, AT5G59540, AT5G59770, AT5G59790, AT5G59940, AT5G60142, AT5G60150, AT5G60285, AT5G60400, AT5G60470, AT5G60610, AT5G60630, AT5G60650, AT5G60700, AT5G61090, AT5G61110, AT5G61140, AT5G61190, AT5G61330,
AT5G61412, AT5G61520, AT5G61530, AT5G61920, AT5G62080, AT5G62150, AT5G62370, AT5G62560, AT5G62576, AT5G62620, AT5G62660, AT5G62820, AT5G62890, AT5G62900, AT5G63020, AT5G63063, AT5G63135, AT5G63180, AT5G63190, AT5G63230, AT5G63240, AT5G63490, AT5G63500, AT5G64030, AT5G64150,
AT5G64341, AT5G64342, AT5G64343, AT5G64401, AT5G64780, AT5G64816, AT5G65240, AT5G65260, AT5G65575, AT5G65600, AT5G65650, AT5G65660, AT5G65980, AT5G66000, AT5G66480, AT5G66490, AT5G66500, AT5G66580, AT5G66817, AT5G66820, AT5G66840, AT5G67120, AT5G67170, AT5G67430, AT5G67460,
AT5G67490, ATA27, ATARD2, ATAUX2-11, ATBFRUCT1, AtCDC48C, ATCHR12, ATCS, ATCSA-1, ATCSLC08, ATDAD1, ATE2F2, ATG18C, ATG18G, ATG8B, ATG8E, ATH1, AtHB23, ATHM3, ATHSP22.0, AtIPCS2, ATK2, ATL15, ATL3, ATL4,
ATL4H, ATL5, ATL63, ATMAK3, ATMPK13, AtMYB103, ATMYC1, AtNug2, ATPMEPCRD, ATRZ-1A, AtS40-3, ATSERAT3;1, ATSK12, ATSPS4F, ATTPS6, ATXR6, AUF1, AUR1, AZG2, BAK1, BAM2, BAS1, BB, BBX12, BBX14,
BBX17, bbx23, BBX26, BBX28, BBX8, BCAT7, BCE2, BEH3, BETA-OHASE 1, BGAL10, BGAL4, BGAL9, BGLU11, BGLU28, BGLU36, BGLU41, BG_PPAP, bHLH104, BIK1, BLH11, BLT, BOB1, BOU, BPC2, BPC3,
BRL1, BRL2, BRL3, BRX-LIKE3, BS1, BSK5, BSK6, BSK8, BSL2, BUBR1, bZIP16, bZIP19, BZIP25, BZIP27, bZIP4, bZIP5, BZIP53, bZIP58, bZIP70, bZIP75, BZIP9, BZO1, BZR1, BZS1, CAB2,
CAD1, CAL, CALS1, CalS7, CAND1, CARB, CASP5, CAT4, CAX9, CB5-C, CBF1, CBF4, CBL10, CBL6, CBL7, CCB1, CcdA, CCMH, CCP2, CCP3, CCR1, CDC20.2, cdc2cAt, CDF1, CDF2,
CDPK6, CDS4, CDT1, CEL3, CEL5, CEN2, CEP1, CERK1, CF9, CH1, CHIL, CHR11, chr31, CHR38, CHUP1, CHX16, CHX18, CHX21, CIB1, CIB5, CID12, CID4, CIL, CINV2, CIP1,
CIPK1, CIPK8, CK1, CKA1, CKX6, CLC-A, CLE16, CLE17, CLE18, CLE19, CLE2, CLE22, CLE25, CLE26, CLE41, CLE44, CLE45, CLE9, CLPB4, CLT3, CM1, CNGC14, CNGC15, CNX1, CO,
COG0212, COI1, COL9, CP12-1, CPK25, CPK5, Cpn60beta3, CPSF73-I, CPT, CPUORF7, CRCK1, CRF1, CRF2, CRF4, CRK1, CRK14, CRK27, CRK36, CRK4, CRLK1, CRN, CRR6, CRY2, CSLA14, CSLB03,
CSLD2, CSN5A, CSTF77, CUC1, CUC3, CUL1, CVP2, cwINV6, CYCA1;2, CYCB3;1, CYCD3;1, CYCD3;2, CYCP4;1, CYP51G1, CYP705A30, CYP706A4, CYP711A1, CYP71A23, CYP71A25, CYP71B12, CYP71B21, CYP71B36, CYP71B38, CYP722A1, CYP72C1,
CYP76C6, CYP77A4, CYP81D5, CYP84A4, CYP88A3, CYP89A2, CYP94C1, CZF1, D6PKL2, DA1, DAD1, DAG1, DAR2, DBP1, DCL1, DCL3, DD11, DDI1, DEG15, DELTA-OAT, DEX1, DGK6, DGK7, DGL, DHNAT1,
DI21, DIN11, DIR1, DL1C, DML1, DNF, DOF2, DPB, DPB2, DPE2, DPMS3, DRB3, DRB4, DREB2B, DRH1, DRL1, DRM1, DRNL, DSEL, DSS1(V), DUF6, DUF8, DWA2, E2F3, EB1a,
EBF2, EBS3, ECA1, ECA4, ECIP1, ECT1, ECT3, ECT5, ECT8, ECT9, EDA14, EDA16, EDA2, EDA32, EDA40, EDA7, EDE1, EDL3, EEL, EFE, EHB1, EHD1, EIF4A-2, EIF4A1, EIF4G,
eIF6B, EIL2, ELF3, ELF4-L3, ELF6, ELO1, ELO3, emb1129, emb1379, emb1441, EMB1444, EMB1467, emb1703, emb1974, emb1997, emb2076, emb2191, EMB2217, EMB2279, emb2737, emb2738, emb2742, EMB2752, EMB2754, EMB2763,
EMB2794, EMB2799, EMB3011, EMB3105, ENGase85A, ENGase85B, ENODL10, ENODL16, ENODL4, ENODL9, ENT6, EPF1, EPS1, ERD4, ERD6, ERG28, ERL2, ESP1, ESR1, ETO1, EXL7, EXO70E1, EXO84B, EXPA14, EXPA4,
EXPB3, EXPB4, EXT12, EXT3, F8H, FAD2, FADA, FAF1, FAF4, FAS2, FBA4, FBH2, FBH4, FHL, FIP1, FKBP13, FKBP15-2, FKD1, FLA11, FLA12, FMA, FMO GS-OX1, FNR2, FOA1, FOLB2,
FOLB3, FOLK, FRA3, FRD3, FRS12, FTIP1, FTSH6, FTSZ2-1, FUR1, FUS12, FUS3, FUT11, FUT2, FUT8, G1, G18E, G6PD1, G6PD2, GA2OX2, GA2OX4, GAD3, GAD4, GAE4, GAE6, GAI,
GALS1, GAMMA CAL1, GAMT2, GAPA-2, GAPCP-1, GASA3, GAT1_2.1, GATA15, GATA19, GATA20, GATA23, GATA27, GATA3, GATA6, GATL10, GATL2, GAUT12, GBF6, GCL2, GDCH, GDPD4, GDU4, GER1, GH3.9, GH9A4,
GH9B18, GH9B8, GH9C2, GH9C3, GID1C, GL3, GLB1, GLL22, GLR2.1, GLR2.2, GLR3.5, GLR3.6, GLTP2, GLX1, GLX2-1, GLX2-5, GLYI8, GNA1, GolS4, GONST4, GOS12, GOX2, GPDHp, GPP1, GPX4,
GR-RBP3, GR1, GRF1, GRF4, GRF6, GRI, GRP-3, GRP16, GS2, GSK1, GSL1, GSL11, GSL12, GSTF10, GSTF11, GSTF4, GSTL1, GSTU10, GSTU22, GSTU23, GSTU25, GSTU3, GulLO3, GUS1, GUT1,
GUT15, H2AXA, HA11, HAB1, HAB2, HAC5, HAM4, HAP8, HAT1, HB-2, HB1, HB21, HB22, HB25, HB32, HB40, HB53, HCF106, HCF153, HDA14, HDA9, HDG1, HDG12, HDG8, HEB1,
HEMG2, HGO, HIPP27, HISN6B, HIT3, HK2, HL, HLL, HMGB3, HSL1, HSP1, HSPRO2, HTA11, HVA22A, HVA22H, HYH, HYL1, IAA15, IAA2, IAGLU, IAR4, ICDH, ICK3, ICR1, IDD1,
IDD11, IDD14, IDD16, IDD2, IDD7, IDH-III, IDH-IV, IDH-VI, IDH1, IDH2, IDN2, IIL1, ILL1, ILP1, ILR1, IMB1, IMPA-5, IMPA-6, IMPA-7, INT4, INV-E, IPS1, IQD12, IQD13, IQD14,
iqd15, IQD16, IQD18, IQD28, IQD29, iqd32, iqd33, IQD5, IQD6, IRE1A, IREG1, IRT1, IRT3, IRX15-L, J8, JAL34, JMJ18, JP630, KAC2, KAN2, KCO3, KCS14, KCS15, KCS18, KEA1,
KEA4, KICP-02, KIN10, KINESIN-13A, KING1, KLCR2, KNAT7, KOM, KT1, KT5, KUF1, KUP6, KUP9, LAC8, LACS1, LAS, LAX1, LAZ1, LBD15, LBD22, LBD33, LBD42, LBD7, LBO1, LCAT3,
LCB1, LCR, LCR17, LCR23, LCR27, LCR3, LCR30, LCR36, LCR39, LCR48, LCR54, LCR66, LCR68, LCR7, LDA, LecRK-I.9, LEP, LHCB2.1, LHCB4.3, LHW, LINC3, LIP1, LKP2, LOG2, LOG4,
LOG5, LOH2, LOJ, LOX3, LOX4, LP1, LPP3, LPP4, LPPbeta, LPPepsilon2, LPR1, LrgB, LSH1, LSH2, LSH7, LSM1B, LSM2, LSM3A, LSM6A, LTI30, LUG, LUH, LUL4, LUP1, MAC3A,
MAN7, MAP65-1, MAP70-2, MAPKKK5, MAPKKK6, MBD4, MBD9, MBR1, MCM5, MED22B, MEE21, MEE23, MEE3, MEE45, MEE65, MEE9, MEKK1, MES14, MES15, MES16, MES18, MES5, MES7, MFDX1, MFP2,
MGL, MGP, MGT6, MIF2, MIOX5, MIR156d, MIR158b, MIR159a, MIR159b, MIR160b, MIR160c, MIR163, MIR166e, MIR166f, MIR168a, MIR169c, MIR169n, MIR172d, MIR395e, MIR395f, MIR396a, MIR396b, MIR397a, MIR398a, MIR399a,
MIR399c, MIR407, MIR413, MIR417, MIR418, MIR426, MIR447c, MIR781a, MIR822, MIR823, MIR828, MIR831, MIR833a, MIR837, MIR849, MIR862, MIR867, MKK3, MKK4, MKK6, MKS1, MLH1, MLO10, MLO12, MLO2,
MLO5, MLP328, MOB1-like, MOD1, MOL1, MORF1, MOT1, MP, MPC, MPK1, MPK20, MS5, mSFC1, MSI1, MSI3, MSL6, MSR1, MSRB2, MT2A, MT2B, MTO2, MTO3, MUB1, MYA1, MYB0,
MYB102, MYB104, MYB105, MYB111, MYB113, MYB117, MYB16, MYB17, MYB19, MYB305, MYB33, MYB36, MYB37, MYB41, MYB48, MYB49, MYB50, MYB55, MYB59, MYB60, MYB61, MYB62, MYB63, MYB68, MYB69,
MYB79, MYB80, MYB82, MYB84, MYB86, MYB9, MYB92, MYBC1, MYBL2, MYC3, MYC4, MYR1, NAC005, NAC014, NAC020, NAC024, NAC028, NAC032, NAC050, NAC052, NAC053, NAC062, NAC077, NAC085, NAC095,
NAC096, NAC097, NAC101, NAC105, NAC6, NADP-ME2, NADP-ME3, NAK, NAP, NAP1;1, NAP57, NAT7, NCED3, NCLPP7, NDB4, NdhN, NDL3, NDPK2, NET1C, NET1D, NET4A, NET4B, NF-YA2, NF-YA3, NF-YA8,
NF-YB11, NFU1, NFU4, NGA4, NHL25, NIK1, NIP2;1, NIP6;1, NKS1, NMD3, NodGS, NOL, NP1, NP3, NPC6, NPH3, NPH4, NPR1, NPY3, NPY4, NRAMP1, NRAMP2, NRB4, NRP1, NRPB10,
NRPB6A, NRT1.9, NST-K1, NST1, NTL9, NTMC2T2.1, NTRC, NUDT11, NUDT18, NUDT22, NUDX25, NUP1, NVL, OASB, OBE1, OBF5, OCT1, OEP16-3, OFP1, OFP8, OLEO3, OMT1, OPCL1, ORC3, OST1,
OTP43, OVA1, OVA2, OWL1, OXS2, PA2, PAA1, PAC1, PAL3, PAP1, PAP14, PAP18, PAP2, PAP20, PAP29, PARP1, PATL2, PBD2, PBE1, PBP1, PCR11, PCS1, PD1, PDCB1, PDCB4,
PDE135, pde194, PDLP1, PDLP7, PEI1, PEPC1, PEPKR1, PER4, PERK1, PERK8, PFD6, PG1, PGDH, PGI1, PGIP1, PGK1, PGP1, PGR3, PGR7, PGSIP1, PGSIP3, PHB, PHIP1, PHP, PHT1;2,
PHT1;5, PHT3;3, PHT4;1, PHT4;2, PHV, PID, PIF3, PIMT1, PIN1, PIN3, PIN4, PIN6, PIN7, PIP1B, PIP5K2, PIP5K3, PIP5K4, PIR121, PK1B, PLA-I{beta]2, PLA2-DELTA, PLC1, PLDDELTA, PLDEPSILON, PLDGAMMA1,
PLIM2b, PLL4, PLP3a, PLR1, PLT1, PLT2, PMD2, PME1, PME5, PNP-A, PnsB1, PnsB2, PnsB4, POK2, POLA3, POLD4, POR C, PP2-A1, PP2-A10, PP2-A2, PP2-A9, PP2-B14, PPa5, PPAN, PPC2,
PPC3, PPD1, PPR40, PPX2, PR-1-LIKE, PRA1.B6, PRA1.G2, PRA7, PRE5, PRK1, PRK5, PRMT6, PROT2, Prx37, PRXQ, PSK1, PSKR2, PSY1R, PTAC18, PTB3, PTI1-4, PTL, PTR1, PUB17, PUB22,
PUB43, PUM11, PUM17, PUM3, PUM4, PUP16, PUP2, PUP5, PUX2, PWD, PWP2, PXY, PYR1, QRT3, QS, RAB7A, RAB8, RABA1d, RABA2c, RABA2D, RABA4a, RABA4B, RABG3c, RAC10, RAC2,
RAC3, RAD9, RALFL13, RAP2.2, RAP2.4, RAP74, RAX2, RBK2, RBL14, RCAR1, RCI2A, RCY1, REM22, RGF2, RGF5, RGL2, RGLG1, RGLG2, RGP1, RGS1, RHA2B, RHD4, RHL1, RHM3, RIC6,
RIC7, RID2, RIN4, RIP1, RIP2, RIP4, RIP5, RKP, RL1, RLK4, RLP16, RLP34, RLP38, RLP46, RLP48, RLP55, RLP56, ROC5, ROC7, ROPGEF10, ROPGEF2, RPA2, RPL12-B, RPL16A, RPL18AA,
RPN10, RPS14, RPS2, RPS4, RPSAb, RPT2, RPT6A, RR18, RR2, RR20, RR22, RRA1, RRS1, RSH2, RSW10, RSZ22, RTFL2, RTFL7, RTFL9, RUB1, RUL1, RUP1, RUXF, RVE2, RXF12,
SAC51, SAC52, SAE2, SAG29, SAM1, SAP130a, SARK, SAUR24, SAUR36, SC3, SCE1, SCL1, SCL3, scpl20, SCPL27, scpl31, SCRL9, SDE3, SDG14, SDG20, SDG29, SDH4, SDH8, SDP6, SDR1,
SDS, SDT, SE, SEH, SEOR1, SEP2, SERK5, SETH6, SEX1, SFR2, SGP1, SGR5, SGR9, SHA, SHB, SHM7, SHN1, SHP2, SHW1, SIG4, SIGA, SINAT2, SIP1;2, SIP2;1, SK2,
SK4, SK41, SKIP5, SKOR, SKS1, sks11, sks13, sks18, SKU5, SLAH1, SLAH2, SLD2, SMAP2, SmD3, SMO2-2, SNAP33, SOG1, SOL1, SON1, SOS2, SOS3, SP1L2, SP1L5, SPA4, SPC98,
SPDS1, SPH8, SPHK2, SPK1, SPL15, SPL4, SPL5, SPS3F, SPX4, SR30, SRF1, SRF7, SRG1, STH, STIPL1, STM, STN1, STP4, STP6, SUA, SUC5, SULTR3;1, SUP, SUS6, SUT4,
SUVH9, SUVR1, SUVR2, SVB, SVL2, SVL3, SVR7, SWEET12, SWEET4, SWEET9, SWI3B, SYD, SYP112, SYP23, SYP42, SYP61, SYP72, SYTB, TAP38, TAPX, TAS1A, TAS1B, TAS3b, TBL1, TBL11,
TBL14, TBL28, TBL32, TBL35, TBL36, TBL38, TBL43, TBL8, TBP2, TCP20, TCP4, TCP9, TEL1, TES, TET5, TET6, TFIIB, TGA9, TH9, THE1, THY-1, TI1, TIC110, Tic22-III, Tic32-IVa,
TIM, TIM13, TIM17-2, TIM50, TIP1;3, TIR1, TK1a, TKPR2, TLP-3, TLP3, TMKL1, TMT1, TMT2, TOC120, TOC132, TOC34, TOC75-I, TOC75-IV, TOE2, TOE3, TOM20-3, TOP6B, TPL, TPPE, TPR10,
TPR12, TPR14, TPR16, TPR2, TPS10, TPS13, TPS7, TRE1, TRFL10, TRM12, TRM13, TRM14, TRM15, TRM24, TRM27, TRM31, TRN2, TRP1, TSA1, TSBtype2, TT12, TT16, TT7, TUA1, TY1,
U2.4, U2B'', U3B, UBC14, UBC22, UBC29, UBC35, UBC36, UBC6, UBL5, UBP16, UBP18, UBP1A, UBP22, UBQ12, UFO, UGE1, UGE3, UGT71B1, UGT71C3, UGT75B1, UGT76B1, UGT76E1, UGT84B1, UGT85A1,
UGT85A4, UGT85A5, UMAMIT20, UMAMIT21, UMAMIT23, UMAMIT24, UMAMIT3, UMAMIT4, UMAMIT45, UNE12, UNE6, UPL4, UPS1, URH1, UVH6, UXS4, UXS6, VAMP723, VAMP725, VAP27-2, VDAC2, VHA-A3, VLN2, VLN4, VPS22,
VPS28-1, VPS46.2, VPS60.1, VPS9B, VTC4, WAG1, WAK4, WAKL1, WAVE2, WAVH1, WHY1, WHY3, WIH1, WIH2, WIP1, WIP3, WIP5, WLIM2b, WNK2, WOL, WOX13, WOX14, WOX4, WOX8, WRKY17,
WRKY18, WRKY23, WRKY25, WRKY28, WRKY32, WRKY4, WRKY41, WRKY57, WRKY61, WRKY62, WRKY65, WRKY66, WRKY8, WRKY9, WVD2, XBCP3, XCP1, XCP2, XDH2, XERICO, XIF, XIP1, XTH10, XTH14, XTH9,
XYP2, YLS2, YSL3, ZCF125, ZFP8, ZIF1, ZIFL1, ZIGA4, ZIP1, ZIP6, ZIP7, ZPR1, ZW18

Regulon: AT3G12130 binding targets
Family: C3H
Product: KH domain-containing protein / zinc finger (CCCH type) family protein
GEO sample: GSM1925258
